# PMC7447191-res-127-727-s005.xlsx-GENES KRAS UP PI3Ki DOWN-User ID

Organism: Homo sapiens
Source: Enrichr library Rummagene signatures
Set type: gene sets mined from supplementary tables of open-access papers
Resource: https://rummagene.com/

Labelled up (21):
- ASNS (asparagine synthetase (glutamine-hydrolyzing))
- CBS (cystathionine beta-synthase)
- E2F7 (E2F transcription factor 7)
- ESF1 (ESF1 nucleolar pre-rRNA processing protein)
- FAM216A (family with sequence similarity 216 member A)
- GLDC (glycine decarboxylase)
- GPHN (gephyrin)
- HECW2 (HECT, C2 and WW domain containing E3 ubiquitin protein ligase 2)
- HSPA9 (heat shock protein family A (Hsp70) member 9)
- IARS1 (isoleucyl-tRNA synthetase 1)
- KCNMA1 (potassium calcium-activated channel subfamily M alpha 1)
- NLE1 (notchless homolog 1)
- POLR3G (RNA polymerase III subunit G)
- PSTPIP2 (proline-serine-threonine phosphatase interacting protein 2)
- PTP4A1 (protein tyrosine phosphatase 4A1)
- RPS6KL1 (ribosomal protein S6 kinase like 1)
- SFXN4 (sideroflexin 4)
- TATDN3 (TatD DNase domain containing 3)
- TIGAR (TP53 induced glycolysis regulatory phosphatase)
- UCHL5 (ubiquitin C-terminal hydrolase L5)
- UCK2 (uridine-cytidine kinase 2)

Study: PMC7447191
